TG(18:1(9Z)/22:6(4Z,7Z,10Z,13Z,16Z,19Z)/20:3n6)
Homo sapiens, Harmonizome dataset HMDB Metabolites of Enzymes

Link: http://www.hmdb.ca/metabolites/HMDB50269
Set type: metabolite
Association: protein-metabolite associations by manual literature curation
Measurement: association by literature curation

Genes (34):
- MTTP (microsomal triglyceride transfer protein)
- PNPLA3 (patatin like domain 3, 1-acylglycerol-3-phosphate O-acyltransferase)
- PNPLA4 (patatin like domain 4, phospholipase and triacylglycerol lipase)
- LIPA (lipase A, lysosomal acid type)
- MGLL (monoglyceride lipase)
- APOB (apolipoprotein B)
- CD36 (CD36 molecule (CD36 blood group))
- MOGAT1 (monoacylglycerol O-acyltransferase 1)
- PNLIP (pancreatic lipase)
- SLC27A1 (solute carrier family 27 member 1)
- CES1 (carboxylesterase 1)
- APOA5 (apolipoprotein A5)
- PNLIPRP2 (pancreatic lipase related protein 2 (gene/pseudogene))
- APOE (apolipoprotein E)
- LIPF (lipase F, gastric type)
- CPT1A (carnitine palmitoyltransferase 1A)
- PNLIPRP1 (pancreatic lipase related protein 1)
- MOGAT3 (monoacylglycerol O-acyltransferase 3)
- P4HB (prolyl 4-hydroxylase subunit beta)
- APOA4 (apolipoprotein A4)
- CEL (carboxyl ester lipase)
- APOA1 (apolipoprotein A1)
- DGAT1 (diacylglycerol O-acyltransferase 1)
- MOGAT2 (monoacylglycerol O-acyltransferase 2)
- LPL (lipoprotein lipase)
- LIPG (lipase G, endothelial type)
- CPT2 (carnitine palmitoyltransferase 2)
- LIPE (lipase E, hormone sensitive type)
- PLB1 (phospholipase B1)
- CPT1B (carnitine palmitoyltransferase 1B)
- LIPC (lipase C, hepatic type)
- APOC3 (apolipoprotein C3)
- CETP (cholesteryl ester transfer protein)
- DGAT2 (diacylglycerol O-acyltransferase 2)
